Intraciliary transport particle B
Homo sapiens, Enrichr library Jensen COMPARTMENTS

Set type: proteins located in a subcellular compartment
Resource: http://compartments.jensenlab.org/

Genes (18):
- TRIM59 (tripartite motif containing 59)
- IFT46 (intraflagellar transport 46)
- IFT172 (intraflagellar transport 172)
- IFT22 (intraflagellar transport 22)
- IFT25 (intraflagellar transport 25)
- IFT70A (intraflagellar transport 70A)
- IFT74 (intraflagellar transport 74)
- KIF17 (kinesin family member 17)
- IFT80 (intraflagellar transport 80)
- IFT54 (intraflagellar transport 54)
- IFT27 (intraflagellar transport 27)
- IFT52 (intraflagellar transport 52)
- IFT56 (intraflagellar transport 56)
- IFT38 (intraflagellar transport 38)
- IFT20 (intraflagellar transport 20)
- IFT88 (intraflagellar transport 88)
- IFT81 (intraflagellar transport 81)
- IFT57 (intraflagellar transport 57)
